phosphatidylserine acyl-chain remodeling
Homo sapiens, Harmonizome dataset GO Biological Process Annotations 2023

Remodeling the acyl chains of phosphatidylserine, through sequential deacylation and re-acylation reactions, to generate phosphatidylserine containing different types of fatty acid acyl chains. (Gene Ontology, GO_0036150)

Link: http://amigo.geneontology.org/amigo/term/GO_0036150
Set type: biological process
Association: gene-biological process associations from curated gene annotations
Measurement: association by literature curation

Genes (8):
- MBOAT2 (membrane bound glycerophospholipid O-acyltransferase 2)
- MBOAT1 (membrane bound glycerophospholipid O-acyltransferase 1)
- OSBPL8 (oxysterol binding protein like 8)
- OSBPL5 (oxysterol binding protein like 5)
- PLA1A (phospholipase A1 member A)
- LPCAT3 (lysophosphatidylcholine acyltransferase 3)
- PLA2G2F (phospholipase A2 group IIF)
- OSBPL10 (oxysterol binding protein like 10)
